Organism: Rattus norvegicus
Source: TransmiR v3, literature

Activated microRNAs (2):
- rno-mir-155: astrocytes, ChIP, Luciferase reporter assay; PMID 28958944
- rno-mir-499: PMID 24646523

Transcription factor: Jun (Jun proto-oncogene, AP-1 transcription factor subunit)
